abnormal interventricular groove morphology
Mus musculus (genes given as human orthologs), Harmonizome dataset MPO Gene-Phenotype Associations

any structural anomaly of the indentation dividing the two ventricles, comprised of the sulcus interventricularis anterior and the sulcus interventricularis posterior (Mammalian Phenotype Ontology, MP_0004032)

Link: http://www.informatics.jax.org/searches/Phat.cgi?id=MP:0004032
Set type: phenotype
Association: gene-phenotype associations from phenotyping studies of knockout mice
Measurement: association by various assays depending on phenotype

Genes (7):
JARID2 MYL2 RYR1 SALL4 EPOR EPO FGFR2
